fatty acid synthase activity (GO:0004312)
Homo sapiens, miEAA, GO Annotations indirect mature

microRNAs (49):
hsa-let-7b-5p, hsa-miR-1-3p, hsa-miR-10a-5p, hsa-miR-10b-5p, hsa-miR-122-3p, hsa-miR-1264, hsa-miR-1268a, hsa-miR-1303, hsa-miR-130b-5p, hsa-miR-15a-5p, hsa-miR-15b-3p, hsa-miR-15b-5p, hsa-miR-16-5p, hsa-miR-17-5p, hsa-miR-186-5p, hsa-miR-193b-3p, hsa-miR-195-5p, hsa-miR-197-3p, hsa-miR-2110, hsa-miR-222-3p, hsa-miR-26a-5p, hsa-miR-27b-3p, hsa-miR-30c-5p, hsa-miR-3182, hsa-miR-324-3p,
hsa-miR-326, hsa-miR-331-3p, hsa-miR-423-3p, hsa-miR-424-5p, hsa-miR-4314, hsa-miR-4668-3p, hsa-miR-4774-3p, hsa-miR-484, hsa-miR-486-3p, hsa-miR-497-5p, hsa-miR-532-5p, hsa-miR-615-3p, hsa-miR-6740-3p, hsa-miR-6771-3p, hsa-miR-6776-5p, hsa-miR-6838-5p, hsa-miR-6861-5p, hsa-miR-744-5p, hsa-miR-877-3p, hsa-miR-92a-3p, hsa-miR-92b-3p, hsa-miR-93-5p, hsa-miR-942-5p, hsa-miR-98-5p
